Organism: Rattus norvegicus
Source: miEAA, miRWalk GO mature

microRNAs (1):
rno-miR-499-5p

microRNA set: GO0050796 regulation of insulin secretion
